DCANP1 (Homo sapiens): relations recorded in MSigDB transcription factor motif sets

DCANP1 has its expression controlled by GCM1; POU2F1; SPI1; TEAD1.